microRNA set: G protein-coupled receptor dimeric complex (GO:0038037)
Species: Homo sapiens
Database: miEAA, GO Annotations indirect mature

microRNAs (15):
hsa-miR-3187-5p, hsa-miR-6860, hsa-miR-6862-5p, hsa-miR-124-3p, hsa-miR-612, hsa-miR-3945, hsa-miR-5193, hsa-miR-1285-3p, hsa-miR-4505, hsa-miR-5787, hsa-miR-4253, hsa-miR-5196-3p, hsa-miR-660-3p, hsa-miR-1281, hsa-miR-5189-5p
